Disease: odonto-onycho-dermal dysplasia
Species: Homo sapiens
Database: GenCC gene-disease validity submissions
Identifier: MONDO:0009773

Genes (1):
- WNT10A (Wnt family member 10A): strong (autosomal recessive, Labcorp Genetics (formerly Invitae)) PMID:17847007 PMID:19559398; supportive (autosomal recessive, Orphanet) PMID:17847007 PMID:24458874
